Organism: Mus musculus
Source: MouseCyc, ConsensusPathDB

Genes (4):
- Aicda (activation-induced cytidine deaminase)
- Ung (uracil DNA glycosylase)
- Cda (cytidine deaminase)
- Apobec1 (apolipoprotein B mRNA editing enzyme, catalytic polypeptide 1)

Pathway: pyrimidine ribonucleosides degradation II
